GO term: Rad51B-Rad51C-Rad51D-XRCC2 complex
Species: Xenopus tropicalis
Database: Gene Ontology annotations
Description: A DNA recombinase mediator complex that contains the Rad51 paralogs RAD51B, RAD51C, RAD51D, and XRCC2, or orthologs thereof.
Identifier: GO:0033063
Synonyms: BCDX2 complex
Parent terms: is a DNA recombinase mediator complex; is a nuclear protein-containing complex
Aspect: cellular component
Evidence codes: IBA biological aspect of ancestor; IEA electronic annotation

Genes annotated directly (3):
- rad51c (RAD51 paralog C): part of, IBA
- xrcc2 (DNA repair protein XRCC2-like): part of, IEA; IBA
- rad51d (RAD51 paralog D): part of, IBA
